Compound: PD081769
Species: Homo sapiens
Database: Probes & Drugs

Targets (4):
- AR (androgen receptor): biochemical pActivity 6.96
- NR3C1 (nuclear receptor subfamily 3 group C member 1): biochemical pActivity 8.96; cellular pActivity 9.85
- NR3C2 (nuclear receptor subfamily 3 group C member 2): biochemical pActivity 7.32
- PGR (progesterone receptor): biochemical pActivity 7.42
